Organism: Homo sapiens
Source: ChEA3, ARCHS4 co-expression library
Content: the 300 genes whose expression follows the factor's most closely across public RNA-seq samples

Co-expressed genes (300):
ZNF548, MTND2P3, GIPR, FAM163A, ZMYND19P1, AGGF1P8, U2AF2, ATP5MFP6, FGD4, ZNF774, TCF23, ZNF101, TRAF7, OLA1P3, HDGF, FAM221A, OR7D2, ZNF713, GANAB, HTN1, PKD1L2, NACC1, HCG9P5, KIR3DX1, PRPF19,
MCF2L2, ACOT11, ZNF320, LHFPL5, CA5A, ZNF382, NELFB, LRRC59, CCDC122, EIF4G1, HCAR1, TSLIG3C, AP4S1, HELB, SPATA6L, CFAP69, ZNF556, MORN3, ZNF793, PCDHA4, BCAS4, CFAP92, HNRNPL, ZNF670-ZNF695, NFE2L1,
C5AR2, PRRC2A, ZBTB8B, FAM228B, TPH2, ATXN7L3, ZNF716, RAD23B, TCAF2, POU5F2, INO80C, N4BP2L2, WTIP, MPV17L, HNRNPAB, LMNB2, POLN, HYKK, ARF3, KCNV1, ZNF169, AKR1B15, BAG6, PKM, KIF6,
TRIM28, PPP5D1P, SSRP1, SZRD1, GNB1, TLCD2, GADL1, YKT6, FAM153CP, TMEM105, CFAP221, YBX1, GTF2IRD2, EPPIN, ABCA9, ADGRD2, EEF2, ATP1A4, CATSPERG, VARS1, ZNF568, MOGAT3, LDHAL6CP, IPO7, ZNF549,
SIGLEC18P, FOXL2NB, CENPB, TMEM212, NPFFR1, APH1A, IGFL4, FAM168B, SMG5, CCDC30, DAPK2, SLFN12L, UPF1, EFCAB12, CCDC125, ZNF891, PTPA, PES1, NXNL2, SCLY, SGK3, TRIM73, MEIOC, RHBG, TMEM266,
MDM4, TAOK2, MAS1LP2, BLTP2, ZNF385C, TMEM213, ASPA, DPH6, INTU, GALR1, KIAA2012, USP5, ZNF506, KPNB1, PRKCSH, HNRNPUL1, ZNF442, HDLBP, TMC2, CLUH, PCDHB1, LRRC57, STARD8, FBXO15, ZNF99,
WFDC1, ZNF598, RAB35, PAAF1, CCDC169, CYB5R5, NOP9, SDF4, DAZAP1, ZDHHC15, NUGGC, RRN3P1, FRK, SREBF2, CLN5, ZNF8, EIF5A, ABL1, TMEM236, MGAT4B, SLC26A8, TKT, GTF2IP7, TEX9, F2RL3,
CDC42BPB, MTA2, CYP3A43, STPG1, PSMD3, EIF3B, ODF2L, CLN3, TOGARAM2, XPNPEP3, TIGD1, ERF, ZNF37A, UBTF, GSTT4, ADAM32, ZNF674, CA5B, CAPNS1, SLC52A1, HSD17B2, HIRA, SH2D3A, UBA1, RCC2,
GK5, HNRNPUL2-BSCL2, TSPAN10, ZNF829, SHISA9, CATIP, RGPD5, EFCAB6, SLC14A2, YWHAG, SCRIB, MAS1, ATP9B, INTS1, GSTO2, ANKRD52, USHBP1, GPR107, DVL1, CYP27C1, PARP11, RPS6KA5, TMEM116, GTF3C1, OPRD1,
PLA2G4C, FAM120A, CARM1, KDM5C, PLCB3, FAAP24, ACTG1P9, DMAC2L, EYS, LPO, MYLK3, CSTL1, FER1L5, SERBP1, MYCBPAP, ACTN4, ZNF665, ZNF37BP, SLC27A5, LRRC36, STMND1, SEC61A1, ZNF471, CHMP4B, LMNB1,
INPPL1, MKRN9P, AP1S1, LINC02210, RPAP2, SCAF1, ZNF19, LRRC74B, ZC3H7B, FBXL19, HNRNPK, P4HB, CYSLTR1, IRAK1, KCNG4, SND1, LARP1, TPD52L2, CCDC158, PCDHGA8, GLYR1, RGSL1, ADAMTSL3, RILPL1, NDE1P2,
CFAP74, DYNAP, ZNF619, MOGS, KCNJ5, MLLT1, FSCN1, GUSBP5, SLC39A7, ZBTB8A, ASB3, CYP46A1, UBE2E1, PTGES3L, WDPCP, AKT1S1, MINK1, NIBAN2, LRRD1, ZFP14, PDE4C, AAMDC, STRC, GPR42, LZTS2

Transcription factor: ZNF44 (zinc finger protein 44)
